Organism: Homo sapiens
Source: Alliance of Genome Resources disease annotations
Evidence codes: IAGP association of genotype and phenotype

Associated genes (2):
- ERCC6 (ERCC excision repair 6, chromatin remodeling factor): implicated, IAGP PMID:35135151
- ERCC4 (ERCC excision repair 4, endonuclease catalytic subunit): implicated, IAGP PMID:35135151

Disease: polyneuropathy due to drug
Identifier: DOID:14184
Parent terms: is a inflammatory and toxic neuropathy
